# MITHRAMYCIN

Organism: Homo sapiens
Source: DSigDB
Evidence: text mining of abstracts

Genes named with it (16):
- ABCA1 (ATP binding cassette subfamily A member 1): PMID 24113427, 23682129, 21257755, 21257755, 21779326, 21779326
- AURKB (aurora kinase B): PMID 20919451, 22873641, 24788806, 21257755, 22227581
- CASP3 (caspase 3): PMID 19962819, 24367505, 23703388, 21220493, 23305452, 23733894
- DAND5 (DAN domain BMP antagonist family member 5): PMID 20963645, 21402072, 20515446, 23669323, 23300749, 20971080
- INS (insulin): PMID 20919451, 22044796, 21034728, 22419072, 23315940
- MAPK3 (mitogen-activated protein kinase 3): PMID 24113427, 20977427, 23475749, 20181667, 22227581
- MCL1 (MCL1 apoptosis regulator, BCL2 family member): PMID 23019217, 23000424, 24062605, 21241418, 22734486
- POLD4 (DNA polymerase delta 4, accessory subunit): PMID 24113427, 20977427, 20971882, 23682129, 23619396, 23401656
- PPARG (peroxisome proliferator activated receptor gamma): PMID 21673052, 22992725, 23667526, 20372080, 19911387
- PRRT2 (proline rich transmembrane protein 2): PMID 24962066, 21467032, 20977427, 22496486, 21257755, 22170052
- RNASEH2A (ribonuclease H2 subunit A): PMID 22143198, 20351094, 21451041, 20301197, 21554934, 24113427
- SP3 (Sp3 transcription factor): PMID 22545098, 22682030, 22111549, 22875848, 24315822, 21087445
- SP4 (Sp4 transcription factor): PMID 22545098, 20452660, 22725697, 21068393, 19621387
- TP53 (tumor protein p53): PMID 19962819, 19941079, 21130767, 23950944, 20331637, 20556479
- VEGFA (vascular endothelial growth factor A): PMID 23369005, 20086170, 21554934, 20556479, 23401656, 21121979
- ZNF234 (zinc finger protein 234): PMID 22143198, 21451041, 21451041, 23475749, 23475749, 20540995
